# positive regulation of the force of heart contraction (GO:0098735)

Organism: Mus musculus
Source: miEAA, GO Annotations indirect mature

microRNAs (38):
- mmu-miR-669f-5p
- mmu-miR-882
- mmu-miR-410-3p
- mmu-miR-466l-5p
- mmu-miR-764-5p
- mmu-miR-5104
- mmu-miR-188-5p
- mmu-miR-3065-5p
- mmu-miR-3473a
- mmu-miR-185-5p
- mmu-miR-467g
- mmu-miR-344d-3p
- mmu-miR-466d-3p
- mmu-miR-1942
- mmu-miR-466i-5p
- mmu-miR-425-5p
- mmu-miR-3071-5p
- mmu-miR-669p-5p
- mmu-miR-466e-3p
- mmu-miR-669a-5p
- mmu-miR-466k
- mmu-miR-2136
- mmu-miR-344e-3p
- mmu-miR-669m-3p
- mmu-miR-466a-3p
- mmu-miR-17-5p
- mmu-miR-883b-5p
- mmu-miR-669l-5p
- mmu-miR-1192
- mmu-miR-495-3p
- mmu-miR-218-5p
- mmu-miR-1943-5p
- mmu-miR-466d-5p
- mmu-miR-297b-3p
- mmu-miR-669f-3p
- mmu-miR-324-3p
- mmu-miR-466n-3p
- mmu-miR-9-5p
